Organism: Homo sapiens
Source: Probes & Drugs

Targets (16):
- GABRA1 (gamma-aminobutyric acid type A receptor subunit alpha1): biochemical pActivity 8.8
- GABRA2 (gamma-aminobutyric acid type A receptor subunit alpha2): biochemical pActivity 8.8
- GABRA3 (gamma-aminobutyric acid type A receptor subunit alpha3): biochemical pActivity 8.8
- GABRA4 (gamma-aminobutyric acid type A receptor subunit alpha4): biochemical pActivity 8.8
- GABRA5 (gamma-aminobutyric acid type A receptor subunit alpha5): biochemical pActivity 8.8
- GABRA6 (gamma-aminobutyric acid type A receptor subunit alpha6): biochemical pActivity 8.8
- GABRB1 (gamma-aminobutyric acid type A receptor subunit beta1): biochemical pActivity 8.8
- GABRB2 (gamma-aminobutyric acid type A receptor subunit beta2): biochemical pActivity 8.8
- GABRB3 (gamma-aminobutyric acid type A receptor subunit beta3): biochemical pActivity 8.8
- GABRD (gamma-aminobutyric acid type A receptor subunit delta): biochemical pActivity 8.8
- GABRE (gamma-aminobutyric acid type A receptor subunit epsilon): biochemical pActivity 8.8
- GABRG1 (gamma-aminobutyric acid type A receptor subunit gamma1): biochemical pActivity 8.8
- GABRG2 (gamma-aminobutyric acid type A receptor subunit gamma2): biochemical pActivity 8.8
- GABRG3 (gamma-aminobutyric acid type A receptor subunit gamma3): biochemical pActivity 8.8
- GABRP (gamma-aminobutyric acid type A receptor subunit pi): biochemical pActivity 8.8
- GABRQ (gamma-aminobutyric acid type A receptor subunit theta): biochemical pActivity 8.8

Compound: PANADIPLON
